# Human rhinovirus A29 2A

Organism: Homo sapiens
Source: Enrichr library Virus-Host PPI P-HIPSTer 2020
Set type: human proteins that interact, or are predicted to interact, with a virus or viral protein
Resource: http://phipster.org/

Genes (12):
STAT3 SFN YWHAB YWHAE SRC YWHAZ STAT1 YWHAH ARHGEF4 GRB2 YWHAQ YWHAG
